Organism: Homo sapiens
Source: miEAA, miRWalk Diseases mature

microRNAs (4):
hsa-miR-125b-5p, hsa-miR-125a-5p, hsa-miR-200c-3p, hsa-miR-383-5p

microRNA set: Carcinoma Embryonal
